Organism: Homo sapiens
Source: miEAA, miRWalk GO mature

microRNAs (4):
hsa-let-7a-5p, hsa-miR-1229-3p, hsa-miR-124-3p, hsa-miR-155-5p

microRNA set: GO0052795 exo alpha 2 >6 sialidase activity
